Phenotype: Drooling
Species: Homo sapiens
Database: Human Phenotype Ontology gene annotations
Description: Drooling is the overflowing of saliva from the mouth.
Identifier: HP:0002307
Synonyms: Dribbling; Sialorrhea
Parent terms: is a Abnormality of salivation

Genes with this phenotype in their diseases (173):
- ADGRG1: Bilateral perisylvian polymicrogyria (ORPHA:98889, occasional)
- ALS2: amyotrophic lateral sclerosis type 2, juvenile (OMIM:205100)
- ANG: Amyotrophic lateral sclerosis (ORPHA:803, frequent)
- ANKLE2: microcephaly 16, primary, autosomal recessive (OMIM:616681, 1/1)
- ANXA11: inclusion body myopathy and brain white matter abnormalities (OMIM:619733, 2/11); Amyotrophic lateral sclerosis (ORPHA:803, frequent)
- AP4B1: hereditary spastic paraplegia 47 (OMIM:614066, 1/3); Severe intellectual disability and progressive spastic paraplegia (ORPHA:280763, frequent)
- AP4E1: hereditary spastic paraplegia 51 (OMIM:613744, 6/10); Severe intellectual disability and progressive spastic paraplegia (ORPHA:280763, frequent)
- AP4M1: hereditary spastic paraplegia 50 (OMIM:612936, 3/4); Severe intellectual disability and progressive spastic paraplegia (ORPHA:280763, frequent)
- AP4S1: hereditary spastic paraplegia 52 (OMIM:614067, 3/3); Severe intellectual disability and progressive spastic paraplegia (ORPHA:280763, frequent)
- ARX: intellectual disability, X-linked, with or without seizures, ARX-related (OMIM:300419, 1/4)
- ATP10A: Angelman syndrome due to imprinting defect in 15q11-q13 (ORPHA:411515, occasional)
- ATP1A3: dystonia 12 (OMIM:128235); developmental and epileptic encephalopathy 99 (OMIM:619606, 1/16); Rapid-onset dystonia-parkinsonism (ORPHA:71517, frequent)
- ATP6AP2: X-linked intellectual disability, Hedera type (ORPHA:93952, occasional); intellectual developmental disorder, X-linked, syndromic, Hedera type (OMIM:300423, 1/2)
- ATP7B: Wilson disease (OMIM:277900, 1/14)
- ATRX: X-linked alpha-thalassemia-intellectual disability syndrome (ORPHA:847, frequent); intellectual disability-hypotonic facies syndrome, X-linked, 1 (OMIM:309580)
- ATXN2: Amyotrophic lateral sclerosis (ORPHA:803, frequent)
- ATXN7L3 (ataxin 7 like 3): Harel-Tora neurodevelopmental syndrome (OMIM:621377, 1/1)
- BCORL1: Shukla-Vernon syndrome (OMIM:301029, 2/5)
- CACNA1I: neurodevelopmental disorder with speech impairment and with or without seizures (OMIM:620114, 1/6)
- CAMTA1: cerebellar dysfunction with variable cognitive and behavioral abnormalities (OMIM:614756, 1/3)
- CCNF: Amyotrophic lateral sclerosis (ORPHA:803, frequent)
- CERT1: intellectual disability, autosomal dominant 34 (OMIM:616351, 1/3)
- CFAP410: Amyotrophic lateral sclerosis (ORPHA:803, frequent)
- CHAMP1: neurodevelopmental disorder with hypotonia, impaired language, and dysmorphic features (OMIM:616579, 4/5)
- CHCHD10: Amyotrophic lateral sclerosis (ORPHA:803, frequent)
- CHMP2B: Amyotrophic lateral sclerosis (ORPHA:803, frequent)
- CLDN11 (claudin 11): leukodystrophy, hypomyelinating, 22 (OMIM:619328, 3/3)
- CTSH: Narcolepsy type 1 (ORPHA:2073, frequent)
- DAO: Amyotrophic lateral sclerosis (ORPHA:803, frequent)
- DCTN1: Amyotrophic lateral sclerosis (ORPHA:803, frequent)
- DDC: Aromatic L-amino acid decarboxylase deficiency (ORPHA:35708, occasional)
- DEAF1: intellectual disability-epilepsy-extrapyramidal syndrome (OMIM:617171, 3/3); Intellectual disability-epilepsy-extrapyramidal syndrome (ORPHA:468620, occasional)
- DLAT: pyruvate dehydrogenase E2 deficiency (OMIM:245348, 2/2)
- DLK1: Kagami-Ogata syndrome due to paternal uniparental disomy of chromosome 14 (ORPHA:96334, occasional)
- DNM1L: encephalopathy, lethal, due to defective mitochondrial peroxisomal fission 1 (OMIM:614388, 1/1)
- EIF2S3: MEHMO syndrome (OMIM:300148)
- ELFN1: Dursun-Ozgul neurodevelopmental syndrome (OMIM:621344, 1/1)
- ERBB4: Amyotrophic lateral sclerosis (ORPHA:803, frequent)
- EXTL3: Skeletal dysplasia-T-cell immunodeficiency-developmental delay syndrome (ORPHA:508533, occasional)
- FBLN1: FBLN1-related developmental delay-central nervous system anomaly-syndactyly syndrome (ORPHA:404451, frequent)
- FBXO28: developmental and epileptic encephalopathy 100 (OMIM:619777, 4/9)
- FIG4 (FIG4 phosphoinositide 5-phosphatase): Amyotrophic lateral sclerosis (ORPHA:803, frequent)
- FOXG1: FOXG1 disorder (OMIM:613454)
- FOXP1: intellectual disability-severe speech delay-mild dysmorphism syndrome (OMIM:613670, 1/1)
- FOXP2: Isolated childhood apraxia of speech (ORPHA:209908, occasional)
- FUS: Amyotrophic lateral sclerosis (ORPHA:803, frequent)
- GABBR2: developmental and epileptic encephalopathy, 59 (OMIM:617904)
- GABRA1: Dravet syndrome (ORPHA:33069, occasional)
- GABRG2: Dravet syndrome (ORPHA:33069, occasional); Self-limited epilepsy with centrotemporal spikes (ORPHA:1945, frequent)
- GFM2: Combined oxidative phosphorylation defect type 39 (ORPHA:565624, occasional); combined oxidative phosphorylation deficiency 39 (OMIM:618397)
- GLE1 (GLE1 RNA export mediator): Amyotrophic lateral sclerosis (ORPHA:803, frequent)
- GLT8D1: Amyotrophic lateral sclerosis (ORPHA:803, frequent)
- GNS: mucopolysaccharidosis type 3D (OMIM:252940, 2/3)
- GPT2: glutamate pyruvate transaminase 2 deficiency (OMIM:616281, 11/12); Postnatal microcephaly-infantile hypotonia-spastic diplegia-dysarthria-intellectual disability syndrome (ORPHA:477673, frequent)
- GRIK2: neurodevelopmental disorder with impaired language and ataxia and with or without seizures (OMIM:619580, 1/1)
- GRIN2A: Rolandic epilepsy-speech dyspraxia syndrome (ORPHA:163721, frequent); Self-limited epilepsy with centrotemporal spikes (ORPHA:1945, frequent)
- GRIN2D: developmental and epileptic encephalopathy, 46 (OMIM:617162, 1/2)
- GTF3C3: neurodevelopmental disorder with dysmorphic facies, brain anomalies, and seizures (OMIM:621201, 1/4)
- HCRT: Narcolepsy type 1 (ORPHA:2073, frequent)
- HDAC4: neurodevelopmental disorder with central hypotonia and dysmorphic facies (OMIM:619797, 6/6)
- HERC1: Megalencephaly-severe kyphoscoliosis-overgrowth syndrome (ORPHA:457359, frequent)
- HIVEP2: intellectual developmental disorder, autosomal dominant 43 (OMIM:616977, 1/3)
- HLA-DQB1: Narcolepsy type 1 (ORPHA:2073, frequent)
- HLA-DRB1: Narcolepsy type 1 (ORPHA:2073, frequent)
- HNRNPA1 (heterogeneous nuclear ribonucleoprotein A1): Amyotrophic lateral sclerosis (ORPHA:803, frequent)
- HNRNPH2: intellectual developmental disorder, X-linked, syndromic, Bain type (OMIM:300986, 1/6)
- HPDL: neurodevelopmental disorder with progressive spasticity and brain white matter abnormalities (OMIM:619026, 1/12)
- INPP4A (inositol polyphosphate-4-phosphatase type I A): neurodevelopmental disorder with growth impairment, quadriparesis, and poor or absent speech (OMIM:621354, 2/2)
- ITPR1: spinocerebellar ataxia type 29 (OMIM:117360, 1/1)
- KCNC2: developmental and epileptic encephalopathy 103 (OMIM:619913, 1/1)
- KDM6B: neurodevelopmental disorder with coarse facies and mild distal skeletal abnormalities (OMIM:618505, 1/27)
- KICS2: autosomal recessive intellectual developmental disorder 83 (OMIM:621100, 1/7)
- KIF15: 21q22.11q22.12 microdeletion syndrome (ORPHA:261323, occasional)
- KLHL20: neurodevelopmental disorder with early-onset seizures, facial dysmorphism, and behavioral abnormalities (OMIM:621390, 8/14)
- LMNB2: microcephaly 27, primary, autosomal dominant (OMIM:619180, 1/5)
- LNPK: neurodevelopmental disorder with epilepsy and hypoplasia of the corpus callosum (OMIM:618090, 1/2)
- LRP12: Amyotrophic lateral sclerosis (ORPHA:803, frequent)
- MATR3: Amyotrophic lateral sclerosis (ORPHA:803, frequent)
- MBD5: intellectual developmental disorder, autosomal dominant 1 (OMIM:156200, 1/2)
- MECP2: X-linked intellectual disability-psychosis-macroorchidism syndrome (OMIM:300055, 2/2); intellectual developmental disorder, X-linked, syndromic, Lubs type (OMIM:300260, 18/19)
- MED12: FG syndrome type 1 (ORPHA:93932, frequent)
- MED27: neurodevelopmental disorder with spasticity, cataracts, and cerebellar hypoplasia (OMIM:619286, 7/14)
- MEG3: Kagami-Ogata syndrome due to paternal uniparental disomy of chromosome 14 (ORPHA:96334, occasional)
- MOCS3: Molybdenum cofactor deficiency, type B2 (OMIM:621373, 1/1)
- MOG: Narcolepsy type 1 (ORPHA:2073, frequent)
- MRE11: Ataxia-telangiectasia-like disorder (ORPHA:251347, occasional)
- MSL2: Karayol-Borroto-Haghshenas neurodevelopmental syndrome (OMIM:620985, 1/1)
- MTHFS: neurodevelopmental disorder with microcephaly, epilepsy, and hypomyelination (OMIM:618367, 1/2)
- NAA20: intellectual developmental disorder, autosomal recessive 73 (OMIM:619717, 1/5)
- NALCN: Congenital limbs-face contractures-hypotonia-developmental delay syndrome (ORPHA:562528, occasional); congenital contractures of the limbs and face, hypotonia, and developmental delay (OMIM:616266, 4/4)
- NAXD: NAD(P)HX dehydratase deficiency (OMIM:618321, 1/6)
- NEFH: Amyotrophic lateral sclerosis (ORPHA:803, frequent)
- NEK1: Amyotrophic lateral sclerosis (ORPHA:803, frequent)
- NEXMIF: X-linked intellectual disability, Cantagrel type (OMIM:300912, 1/7)
- NFIX: Marshall-Smith syndrome (OMIM:602535, 1/2)
- NONO: intellectual developmental disorder, X-linked, syndromic 34 (OMIM:300967, 3/3)
- NOTCH3: autosomal recessive cerebral arteriopathy with subcortical infarcts and leukoencephalopathy 1 (OMIM:621295, 1/1)
- NRXN1: Pitt-Hopkins-like syndrome 2 (OMIM:614325)
- NTNG2: neurodevelopmental disorder with behavioral abnormalities, absent speech, and hypotonia (OMIM:618718, 3/16)
- OCA2 (OCA2 melanosomal transmembrane protein): Angelman syndrome due to maternal 15q11q13 deletion (ORPHA:98794, frequent)
- OPTN: Amyotrophic lateral sclerosis (ORPHA:803, frequent)
- P2RY11: Narcolepsy type 1 (ORPHA:2073, frequent)
- PAK3: intellectual developmental disorder, X-linked 30 (OMIM:300558, 4/7)
- PCDH19: Dravet syndrome (ORPHA:33069, occasional)
- PCGF2: turnpenny-fry syndrome (OMIM:618371, 1/2)
- PDE10A: Infantile-onset generalized dyskinesia with orofacial involvement (ORPHA:494526, frequent); infantile-onset generalized dyskinesia with orofacial involvement (OMIM:616921)
- PFN1: Amyotrophic lateral sclerosis (ORPHA:803, frequent)
- PI4KA: Bilateral perisylvian polymicrogyria (ORPHA:98889, occasional)
- PIGL: CHIME syndrome (OMIM:280000, 1/2)
- PLA2G6 (phospholipase A2 group VI): PLA2G6-related neurodegeneration, infantile-onset (ORPHA:35069, occasional)
- PMP22: Acute inflammatory demyelinating polyradiculoneuropathy (ORPHA:98916, frequent)
- POLR3A: Tremor-ataxia-central hypomyelination syndrome (ORPHA:447896, occasional); leukodystrophy, hypomyelinating, 7, with or without oligodontia and/or hypogonadotropic hypogonadism (OMIM:607694, 7/19)
- POLR3B: leukodystrophy, hypomyelinating, 7, with or without oligodontia and/or hypogonadotropic hypogonadism (OMIM:607694, 7/19)
- POU3F3: snijders blok-fisher syndrome (OMIM:618604, 9/14)
- PPFIA3: PPFIA3-related neurodevelopmental disorder (OMIM:621122, 1/3)
- PRPH: Amyotrophic lateral sclerosis (ORPHA:803, frequent)
- PRPS1: Arts syndrome (OMIM:301835)
- PTPA (protein phosphatase 2 phosphatase activator): Parkinson's disease 25 (OMIM:620482, 1/4)
- RAB11B: neurodevelopmental disorder with ataxic gait, absent speech, and decreased cortical white matter (OMIM:617807, 1/5)
- RNU2-2: developmental and epileptic encephalopathy 119 (OMIM:621304, 5/5)
- RNU4-2: neurodevelopmental disorder with hypotonia, brain anomalies, distinctive facies, and absent language (OMIM:620851, 15/60)
- RSRC1: intellectual developmental disorder, autosomal recessive 70 (OMIM:618402, 5/5)
- RTL1: Kagami-Ogata syndrome due to paternal uniparental disomy of chromosome 14 (ORPHA:96334, occasional)
- SATB1: KOHLSCHUTTER-TONZ SYNDROME-LIKE (OMIM:619229, 7/16)
- SATB2: SATB2-associated syndrome due to a chromosomal rearrangement (ORPHA:251028, frequent); SATB2-associated syndrome due to a pathogenic variant (ORPHA:576283, frequent)
- SCN1A: Dravet syndrome (ORPHA:33069, occasional)
- SCN1B: Dravet syndrome (ORPHA:33069, occasional)
- SCN2A: Dravet syndrome (ORPHA:33069, occasional)
- SCN9A: Dravet syndrome (ORPHA:33069, occasional)
- SERAC1: MEGDEL syndrome (ORPHA:352328, occasional)
- SETD5: intellectual disability-facial dysmorphism syndrome due to SETD5 haploinsufficiency (OMIM:615761, 3/7)
- SH3TC2: Charcot-Marie-Tooth disease type 4C (ORPHA:99949, occasional)
- SHMT2: neurodevelopmental disorder with cardiomyopathy, spasticity, and brain abnormalities (OMIM:619121, 2/5)
- SLC16A2: Allan-Herndon-Dudley syndrome (OMIM:300523)
- SLC1A4: spastic tetraplegia-thin corpus callosum-progressive postnatal microcephaly syndrome (OMIM:616657, 1/2)
- SLC25A12: developmental and epileptic encephalopathy, 39 (OMIM:612949, 1/2)
- SLC9A6: Christianson syndrome (OMIM:300243, 6/7); Christianson syndrome (ORPHA:85278, frequent)
- SLC9A7: intellectual developmental disorder, X-linked 108 (OMIM:301024, 1/5)
- SMARCA2: blepharophimosis-impaired intellectual development syndrome (OMIM:619293, 2/14); intellectual disability-sparse hair-brachydactyly syndrome (OMIM:601358, 1/3)
- SNAPC4: neurodevelopmental disorder with motor regression, progressive spastic paraplegia, and oromotor dysfunction (OMIM:620515, 7/10)
- SNRPN: Angelman syndrome due to imprinting defect in 15q11-q13 (ORPHA:411515, occasional)
- SOD1: Amyotrophic lateral sclerosis (ORPHA:803, frequent)
- SPART: Troyer syndrome (OMIM:275900)
- SPEN (spen family transcriptional repressor): Radio-Tartaglia syndrome (OMIM:619312, 2/32)
- SPTBN1: developmental delay, impaired speech, and behavioral abnormalities (OMIM:619475, 1/29)
- SPTSSA: spastic paraplegia 90A, autosomal dominant (OMIM:620416, 1/2)
- SQSTM1: Amyotrophic lateral sclerosis (ORPHA:803, frequent)
- SRPX2: Rolandic epilepsy-speech dyspraxia syndrome (ORPHA:163721, frequent); Bilateral perisylvian polymicrogyria (ORPHA:98889, occasional); Self-limited epilepsy with centrotemporal spikes (ORPHA:1945, frequent)
- STRADA: Polyhydramnios-megalencephaly-symptomatic epilepsy syndrome (ORPHA:500533, occasional)
- SYNGAP1: intellectual developmental disorder, autosomal dominant 5 (OMIM:612621, 1/3)
- TAF15: Amyotrophic lateral sclerosis (ORPHA:803, frequent)
- TAF4 (TATA-box binding protein associated factor 4): intellectual developmental disorder, autosomal dominant 73 (OMIM:620450, 2/2)
- TANGO2: recurrent metabolic encephalomyopathic crises-rhabdomyolysis-cardiac arrhythmia-intellectual disability syndrome (OMIM:616878, 3/3)
- TARDBP: Amyotrophic lateral sclerosis (ORPHA:803, frequent)
- TASP1: Suleiman-El-Hattab syndrome (OMIM:618950, 2/4)
- TBK1: Amyotrophic lateral sclerosis (ORPHA:803, frequent)
- TBX1: DiGeorge syndrome (OMIM:188400, 5/78)
- TNFSF4: Narcolepsy type 1 (ORPHA:2073, frequent)
- TREM2: Amyotrophic lateral sclerosis (ORPHA:803, frequent)
- TTI1: neurodevelopmental disorder with microcephaly and movement abnormalities (OMIM:620445, 1/11)
- TUBB2B: complex cortical dysplasia with other brain malformations 7 (OMIM:610031)
- UBE3A: Angelman syndrome due to maternal 15q11q13 deletion (ORPHA:98794, frequent); Angelman syndrome (OMIM:105830); Angelman syndrome due to a point mutation (ORPHA:411511, occasional); 1 more
- UBQLN2: Amyotrophic lateral sclerosis (ORPHA:803, frequent)
- UGGT1: Congenital disorder of glycosylation, type IICC (OMIM:621381, 3/3)
- UNC13A: Amyotrophic lateral sclerosis (ORPHA:803, frequent)
- VAC14: striatonigral degeneration, childhood-onset (OMIM:617054, 1/2)
- VAPB: Amyotrophic lateral sclerosis (ORPHA:803, frequent)
- VCP: Amyotrophic lateral sclerosis (ORPHA:803, frequent)
- VPS13A: VPS13A-related neurodegenerative disease (OMIM:200150)
- ZBTB11: intellectual developmental disorder, autosomal recessive 69 (OMIM:618383, 3/3)
- ZC4H2: Wieacker-Wolff syndrome, female-restricted (OMIM:301041); Wieacker-Wolff syndrome (OMIM:314580)
- ZEB2: Mowat-Wilson syndrome (OMIM:235730)
- ZNF365: Narcolepsy type 1 (ORPHA:2073, frequent)

Genes in whose patients this phenotype was looked for and not seen (1):
- SPTSSA : spastic paraplegia 90B, autosomal recessive (OMIM:620417, 0/1)
